EIF3I (Homo sapiens): relations recorded in curated interaction databases

EIF3I interacts with ACE2 (BioGRID) [PMID 36057605]; ACO2 (BioGRID) [PMID 27684187]; ACTB (IntAct) [PMID 15047060]; AHCY (IntAct) [PMID 28877994]; ANGEL1 (BioGRID) [PMID 24981860]; ANXA1 (IntAct) [PMID 15047060]; ANXA2 (IntAct) [PMID 15047060]; ANXA6 (IntAct) [PMID 15047060]; AR (BioGRID) [PMID 32814769]; ARF6 (IntAct) [PMID 17353931]; ARRB1 (IntAct/BioGRID) [PMID 17620599]; ATG13 (BioGRID) [PMID 35271311]; ATG16L1 (BioGRID) [PMID 30196744]; ATP5F1A (IntAct) [PMID 15047060]; BAP1 (BioGRID) [PMID 35446349]; BIRC3 (BioGRID) [PMID 30948266]; BMI1 (IntAct/BioGRID) [PMID 34316702]; BRCA1 (BioGRID) [PMID 26831064]; BRD1 (IntAct/BioGRID) [PMID 27142060]; BRD4 (BioGRID) [PMID 31239290, 32416067]; C5orf58 (IntAct/BioGRID) [PMID 30021884]; CAPRIN1 (BioGRID) [PMID 35271311]; CAPZB (BioGRID) [PMID 35271311]; CASP6 (IntAct) [PMID 32814053]; CCNA1 (IntAct) [PMID 17353931].
EIF3I interacts with CCND2 (BioGRID) [PMID 27371349]; CCNF (BioGRID) [PMID 33729478, 36114006]; CD4 (IntAct/BioGRID) [PMID 15047060]; CD74 (IntAct/BioGRID) [PMID 30833792]; CD81 (BioGRID) [PMID 23463506]; CDC5L (IntAct) [PMID 20467437]; CDK11A (BioGRID) [PMID 36736316]; CDK11B (BioGRID) [PMID 36736316]; CDK12 (BioGRID) [PMID 36736316]; CDK18 (IntAct/BioGRID) [PMID 23602568]; CDK2 (BioGRID) [PMID 21319273]; CERKL (IntAct/BioGRID) [PMID 28514442, 33961781]; CFTR (IntAct/BioGRID) [PMID 26618866, 36012204]; CIC (BioGRID) [PMID 29844126]; CLEC4G (IntAct/BioGRID) [PMID 18230642, 18624398]; COLEC10 (HPRD) [PMID 16236267]; CPNE8 (BioGRID) [PMID 26344197]; CRBN (BioGRID) [PMID 34978798]; CSNK2A1 (BioGRID) [PMID 36736316]; CSNK2A2 (BioGRID) [PMID 36736316]; CSNK2A3 (BioGRID) [PMID 36736316]; CTCF (BioGRID) [PMID 35271311]; CTTN (IntAct) [PMID 28877994]; CUL3 (IntAct/BioGRID) [PMID 21145461, 35563538]; CUL4A (BioGRID) [PMID 34978798].
EIF3I interacts with CYLD (BioGRID) [PMID 27591049]; DCAF10 (IntAct/BioGRID) [PMID 26186194, 28514442, 33961781]; DDB1 (BioGRID) [PMID 34978798]; DDRGK1 (BioGRID) [PMID 32807901]; DDX3X (IntAct/BioGRID) [PMID 15047060, 18628297, 35831314]; DDX5 (IntAct) [PMID 15047060]; DDX6 (BioGRID) [PMID 35271311]; DDX60 (IntAct/BioGRID) [PMID 30833792]; DHRS2 (IntAct) [PMID 15047060]; DHX15 (IntAct) [PMID 29021621]; DLD (IntAct/BioGRID) [PMID 29128334]; DNAJA4 (IntAct/BioGRID) [PMID 26186194, 28514442]; DNAJC2 (BioGRID) [PMID 35271311]; DRG1 (BioGRID) [PMID 35271311]; DUX4 (IntAct/BioGRID) [PMID 26816005]; EAPP (BioGRID) [PMID 35831314]; EEF1B2 (IntAct) [PMID 15047060]; EFTUD2 (BioGRID) [PMID 28515276]; EIF1B (IntAct/BioGRID) [PMID 17353931]; EIF2B5 (BioGRID) [PMID 26344197]; EIF2S3 (BioGRID) [PMID 35271311]; EIF3A (IntAct/DIP/BioGRID/HPRD) [PMID 8995409, 9822659, 14519125, 17353931, 18599441, 22939629 and 7 more]; EIF3B (IntAct/DIP/BioGRID/HPRD) [PMID 9822659, 14519125, 14688252, 15047060, 16541103, 18599441 and 11 more]; EIF3C (IntAct/DIP/BioGRID/HPRD) [PMID 9822659, 14519125, 15047060, 18599441, 22939629, 24981860 and 6 more]; EIF3CL (IntAct/BioGRID) [PMID 26186194, 28514442, 33961781, 35271311].
EIF3I interacts with EIF3D (IntAct/DIP/BioGRID/HPRD) [PMID 9822659, 14519125, 15047060, 18599441, 22190034, 22939629 and 6 more]; EIF3E (IntAct/DIP/BioGRID/HPRD) [PMID 9822659, 14519125, 15047060, 17403899, 18599441, 22939629 and 7 more]; EIF3F (IntAct/DIP/BioGRID/HPRD) [PMID 9822659, 14519125, 18599441, 19615732, 22939629, 26186194 and 4 more]; EIF3G (IntAct/DIP/BioGRID/HPRD) [PMID 9822659, 14519125, 17094969, 18599441, 22863883, 22939629 and 8 more]; EIF3H (IntAct/DIP/BioGRID/HPRD) [PMID 9822659, 14519125, 18599441, 19615732, 22939629, 24981860 and 6 more]; EIF3J (IntAct/DIP/BioGRID/HPRD) [PMID 9822659, 14519125, 14688252, 18599441, 26186194, 28514442 and 2 more]; EIF3K (IntAct/DIP/BioGRID/HPRD) [PMID 14519125, 15047060, 18599441, 22939629, 24981860, 26186194 and 4 more]; EIF3L (IntAct/DIP/BioGRID) [PMID 18599441, 22939629, 24981860, 26186194, 28514442, 33961781 and 2 more]; EIF3M (IntAct/DIP/BioGRID) [PMID 15047060, 17403899, 18599441, 22939629, 24981860, 26186194 and 4 more]; EIF4A1 (IntAct/BioGRID) [PMID 28514442, 29395067, 33961781, 35271311]; EIF4A2 (IntAct/BioGRID) [PMID 15047060, 24981860, 29395067]; EIF4B (BioGRID) [PMID 29228324]; EIF4E (IntAct/BioGRID) [PMID 24981860]; EIF4EBP1 (BioGRID) [PMID 24981860]; EIF4EBP2 (BioGRID) [PMID 24981860]; EIF4ENIF1 (BioGRID) [PMID 24981860]; EIF4G1 (IntAct/BioGRID/HPRD) [PMID 16541103, 24248602, 24981860, 26186194, 28514442, 33961781]; EIF4G3 (BioGRID) [PMID 24981860]; EIF5 (BioGRID) [PMID 26344197, 35271311]; EIF6 (IntAct) [PMID 17353931]; ENO1 (IntAct) [PMID 15047060]; EP300 (BioGRID) [PMID 33742100]; EPB41L1 (IntAct/BioGRID) [PMID 26186194, 28514442]; ERCC6 (BioGRID) [PMID 31722399]; ESR1 (BIND/IntAct/BioGRID/HPRD) [PMID 10706629, 31527615].
EIF3I interacts with ESR2 (BioGRID) [PMID 29509190]; EXOSC6 (BIND/BioGRID/HPRD) [PMID 15231747]; EZH2 (BioGRID) [PMID 36517590]; FARSB (IntAct) [PMID 15047060]; FAS (BioGRID) [PMID 34917906]; FZR1 (BioGRID) [PMID 33306668]; G3BP1 (BioGRID) [PMID 26777405, 35271311]; G3BP2 (BioGRID) [PMID 35271311]; GAN (BioGRID) [PMID 26460568]; GAPDH (IntAct) [PMID 15047060]; GH1 (IntAct) [PMID 17353931]; GLI1 (BioGRID) [PMID 26603838]; GNAI2 (IntAct) [PMID 15047060]; GSPT1 (BioGRID) [PMID 35271311]; H2BC10 (IntAct) [PMID 15047060]; H2BC4 (IntAct) [PMID 15047060]; H2BC6 (IntAct) [PMID 15047060]; H2BC7 (IntAct) [PMID 15047060]; H2BC8 (IntAct) [PMID 15047060]; HECW2 (BioGRID) [PMID 24163370]; HERC2 (IntAct/BioGRID) [PMID 25476789, 26186194, 29426014, 30279242]; HEXIM1 (BioGRID) [PMID 29845934]; HLA-B (IntAct) [PMID 17353931]; HMGB1 (BioGRID) [PMID 35831314]; HMGB2 (BioGRID) [PMID 35271311].
EIF3I interacts with HNF4A (BIND) [PMID 14988562]; HNRNPA1 (IntAct) [PMID 15047060]; HNRNPA2B1 (IntAct) [PMID 15047060]; HNRNPD (IntAct) [PMID 15047060]; HNRNPH1 (IntAct) [PMID 15047060]; HSD17B10 (IntAct/BioGRID) [PMID 29128334]; HSP90AA1 (IntAct) [PMID 15047060]; HSP90AB1 (IntAct) [PMID 15047060]; HSPA1A (BioGRID) [PMID 32687490]; HSPA1B (BioGRID) [PMID 32687490]; HSPA7 (BioGRID) [PMID 32687490]; HSPA8 (IntAct) [PMID 15047060]; HSPD1 (IntAct) [PMID 15047060]; HTT (IntAct/BioGRID) [PMID 25959826, 32814053]; HUWE1 (BioGRID) [PMID 25147182]; ICAM1 (BioGRID) [PMID 23463506]; IFT172 (IntAct/BioGRID) [PMID 30021884]; IGSF8 (BioGRID) [PMID 23463506]; ITFG1 (BioGRID) [PMID 25437307]; ITGA4 (BioGRID) [PMID 22623428]; KCNK3 (IntAct) [PMID 36012204]; KCTD12 (BioGRID) [PMID 28869606]; KIF11 (IntAct/BioGRID) [PMID 26496610]; KIF14 (BioGRID) [PMID 31586073]; KLF16 (IntAct/BioGRID) [PMID 35140242].
EIF3I interacts with KLF8 (IntAct/BioGRID) [PMID 35140242]; KPNB1 (IntAct) [PMID 15047060]; L1TD1 (IntAct/BioGRID) [PMID 25702638, 26496610]; LAMP2 (IntAct) [PMID 32814053]; LCK (IntAct) [PMID 15047060]; LIG4 (BioGRID) [PMID 22990118]; LMAN1 (BioGRID) [PMID 26344197]; LRPPRC (IntAct) [PMID 15047060]; LRRK2 (IntAct) [PMID 31046837]; LYAR (IntAct/BioGRID) [PMID 17353931]; MAPT (IntAct) [PMID 26269332, 35063084]; MAX (BIND) [PMID 12808131]; MCC (IntAct) [PMID 17353931]; METAP2 (BioGRID) [PMID 35271311]; METTL14 (BioGRID) [PMID 36597993]; METTL18 (BioGRID) [PMID 23349634]; METTL3 (BioGRID) [PMID 30232453]; MME (IntAct) [PMID 15047060]; MYC (BIND/IntAct/BioGRID) [PMID 12808131, 17314511, 29467282]; MYL12A (IntAct) [PMID 15047060]; MYL6 (IntAct) [PMID 15047060]; MYL9 (BioGRID) [PMID 26344197]; MYO1C (IntAct/BioGRID) [PMID 26496610]; NAA40 (BioGRID) [PMID 33916271]; NAPA (IntAct) [PMID 28877994].
EIF3I interacts with NAPG (IntAct) [PMID 28877994]; NCAPH (BioGRID) [PMID 35271311]; NCL (IntAct) [PMID 15047060]; NDUFB5 (BioGRID) [PMID 26344197]; NEDD8 (BioGRID) [PMID 34642328]; NES (IntAct/BioGRID) [PMID 26496610]; NFKB1 (BioGRID) [PMID 27609421]; NFX1 (BioGRID) [PMID 31059266]; NIPSNAP2 (BioGRID) [PMID 31536960]; NMRAL1 (BioGRID) [PMID 31796584]; NPM1 (IntAct/BioGRID) [PMID 15047060, 23402259, 35831314]; NR2C2 (BioGRID) [PMID 30463901]; NTRK1 (BioGRID) [PMID 25921289]; NUDCD2 (BioGRID) [PMID 32665550]; NUMA1 (BioGRID) [PMID 26344197]; ODF2 (IntAct) [PMID 35709258]; PABPC1 (IntAct) [PMID 26496610]; PAK2 (IntAct) [PMID 17353931]; PAN2 (BioGRID) [PMID 23398456]; PAXIP1 (BioGRID) [PMID 22990118]; PDCD4 (BioGRID) [PMID 26344197]; PDZD8 (BioGRID) [PMID 35271311]; PHB1 (IntAct) [PMID 15047060]; PHGDH (IntAct) [PMID 28877994]; PLEKHA4 (BioGRID) [PMID 31091453].
EIF3I interacts with PLEKHA7 (IntAct) [PMID 28877994]; POLR1C (BioGRID) [PMID 26344197]; PPM1B (BioGRID) [PMID 37506885]; PPM1G (BioGRID) [PMID 35831314]; PRKAB2 (IntAct) [PMID 24625528]; PRKN (BioGRID) [PMID 35256949, 35509820]; PRMT1 (BioGRID) [PMID 34728620]; PRRC2B (IntAct/BioGRID) [PMID 26186194, 28514442, 33961781]; PSMB6 (BioGRID) [PMID 35831314]; PSMD1 (BioGRID) [PMID 35831314]; PSPC1 (BioGRID) [PMID 35271311]; PYHIN1 (BioGRID) [PMID 28077445]; RAB5A (IntAct/BioGRID) [PMID 31980649]; RACK1 (IntAct/BioGRID) [PMID 15047060, 35271311]; RAD21 (BioGRID) [PMID 22145905]; RAF1 (IntAct) [PMID 37045861]; RAN (IntAct/BioGRID) [PMID 15047060, 26344197]; RARA (BioGRID) [PMID 23402259, 35831314]; RBM39 (BioGRID) [PMID 28302793]; RBM42 (BioGRID) [PMID 35271311]; RBM8A (BioGRID) [PMID 35271311]; RC3H1 (BioGRID) [PMID 26170170]; RECQL4 (BioGRID) [PMID 29229926]; RIN3 (BioGRID) [PMID 32552912]; RNF2 (BioGRID) [PMID 24457600].
EIF3I interacts with RNF4 (BioGRID) [PMID 29180619]; RNF8 (BioGRID) [PMID 35831895]; RPL10 (IntAct/BioGRID) [PMID 26496610]; RPL11 (IntAct) [PMID 15047060]; RPL18 (IntAct) [PMID 15047060]; RPL22 (IntAct) [PMID 15047060]; RPL37A (BioGRID) [PMID 26344197]; RPL5 (BioGRID) [PMID 35271311]; RPL7 (IntAct) [PMID 15047060]; RPL7A (IntAct) [PMID 15047060]; RPLP0 (IntAct) [PMID 15047060]; RPLP1 (IntAct) [PMID 15047060]; RPN1 (IntAct) [PMID 28877994]; RPRD1B (IntAct) [PMID 28877994]; RPS10 (IntAct) [PMID 15047060]; RPS11 (BioGRID) [PMID 35271311]; RPS12 (IntAct) [PMID 15047060]; RPS13 (IntAct/BioGRID) [PMID 15047060, 26344197]; RPS16 (BioGRID) [PMID 35271311]; RPS18 (IntAct) [PMID 15047060]; RPS19 (IntAct) [PMID 15047060]; RPS24 (IntAct) [PMID 15047060]; RPS3A (IntAct) [PMID 15047060]; RPS4X (IntAct) [PMID 15047060]; RPS7 (IntAct) [PMID 15047060].
EIF3I interacts with RPS8 (IntAct) [PMID 15047060]; RPS9 (IntAct) [PMID 15047060]; RPSA (IntAct) [PMID 15047060, 28877994]; RRBP1 (IntAct) [PMID 28877994]; RSPRY1 (IntAct) [PMID 28877994]; RUVBL2 (BioGRID) [PMID 35831314]; SAFB (IntAct) [PMID 28877994]; SDC4 (IntAct) [PMID 28877994]; SEC13 (IntAct) [PMID 28877994]; SEC23A (IntAct) [PMID 28877994]; SEC23B (IntAct) [PMID 28877994]; SEC24C (IntAct) [PMID 28877994]; SEC61B (BioGRID) [PMID 35271311]; SEH1L (IntAct) [PMID 28877994]; SEMA7A (IntAct) [PMID 28877994]; SEPHS1 (IntAct) [PMID 28877994]; SEPTIN2 (IntAct) [PMID 28877994]; SEPTIN7 (IntAct) [PMID 28877994]; SERPINH1 (IntAct) [PMID 28877994]; SET (IntAct) [PMID 28877994]; SETD1A (IntAct) [PMID 28877994]; SETD2 (BioGRID) [PMID 26344197]; SF1 (IntAct) [PMID 28877994]; SFN (BioGRID) [PMID 17361185]; SFPQ (IntAct) [PMID 28877994].
EIF3I interacts with SGF29 (IntAct) [PMID 28877994]; SGK1 (IntAct) [PMID 17353931]; SGTA (IntAct) [PMID 28877994]; SH3GL1 (IntAct) [PMID 28877994]; SH3KBP1 (IntAct) [PMID 28877994]; SHKBP1 (IntAct) [PMID 28877994]; SIPA1L3 (IntAct) [PMID 28877994]; SIRT7 (BioGRID) [PMID 22586326]; SKA3 (BioGRID) [PMID 33106477]; SLBP (IntAct) [PMID 28877994]; SLC3A2 (BioGRID) [PMID 26344197]; SMN1 (IntAct) [PMID 28877994]; SMN2 (IntAct) [PMID 28877994]; SMTN (IntAct) [PMID 28877994]; SNRNP70 (IntAct) [PMID 28877994]; SNW1 (IntAct) [PMID 20467437, 28877994]; SNX9 (IntAct) [PMID 28877994]; SOD1 (IntAct/BioGRID) [PMID 29128334]; SORBS1 (IntAct) [PMID 28877994]; SORBS2 (IntAct) [PMID 28877994]; SPINT1 (IntAct) [PMID 28877994]; SPTAN1 (IntAct) [PMID 28877994]; SPTBN1 (IntAct) [PMID 28877994]; SQSTM1 (IntAct) [PMID 28877994]; SRC (IntAct) [PMID 28877994].
EIF3I interacts with SRP19 (BioGRID) [PMID 35271311]; SRP68 (BioGRID) [PMID 35271311]; SRP72 (BioGRID) [PMID 35271311]; SRP9 (BioGRID) [PMID 35271311]; SRRM1 (BioGRID) [PMID 26344197]; SRRM2 (IntAct/BioGRID) [PMID 16159877, 28877994]; SRRT (IntAct) [PMID 28877994]; SRSF6 (BioGRID) [PMID 26344197]; SRSF7 (BioGRID) [PMID 26344197]; SSR1 (IntAct) [PMID 28877994]; SSRP1 (IntAct) [PMID 15047060]; STIP1 (BioGRID) [PMID 33239621]; STOML2 (IntAct) [PMID 28877994]; STON2 (IntAct) [PMID 28877994]; STX18 (BioGRID) [PMID 33961781]; SUB1 (BioGRID) [PMID 26344197]; TADA2A (BioGRID) [PMID 20508642]; TAF6 (BioGRID) [PMID 35831314]; TARDBP (BioGRID) [PMID 20020773]; TES (BioGRID) [PMID 28378594]; TFE3 (IntAct) [PMID 17353931]; TGFB1 (HPRD) [PMID 9813058]; TGFBR2 (BioGRID/HPRD) [PMID 7566156, 9813058]; TIPARP (BioGRID) [PMID 35439318]; TMED2 (BioGRID) [PMID 26344197].
EIF3I interacts with TNFRSF14 (IntAct) [PMID 17353931]; TNIP2 (BioGRID) [PMID 27609421]; TNPO1 (IntAct) [PMID 15047060]; TP53 (BioGRID) [PMID 29653964]; TPT1 (IntAct/BioGRID) [PMID 27607350, 28846114]; TRA2B (BioGRID) [PMID 26344197]; TRAF6 (IntAct) [PMID 17353931]; TRIM67 (BioGRID) [PMID 36215168]; TRIP12 (IntAct/BioGRID) [PMID 26186194, 28514442, 33961781]; TSR1 (BioGRID) [PMID 35831314]; TUBA1A (IntAct) [PMID 15047060]; TUBB (IntAct) [PMID 15047060]; UBB (IntAct) [PMID 15047060]; UBC (BioGRID) [PMID 34642328]; UBE2M (BioGRID) [PMID 28581483]; UBR5 (BioGRID) [PMID 26344197]; UFL1 (BioGRID) [PMID 32807901]; USP3 (IntAct/BioGRID) [PMID 19615732]; VCAM1 (IntAct/BioGRID) [PMID 19738201, 22623428]; VCP (BioGRID) [PMID 35562734]; VDAC1 (IntAct) [PMID 15047060]; VDAC2 (IntAct) [PMID 15047060]; VDAC3 (IntAct) [PMID 15047060]; VIM (IntAct) [PMID 15047060]; VIRMA (BioGRID) [PMID 29507755].
EIF3I interacts with WASHC2A (BioGRID) [PMID 35831314]; WDR5 (BioGRID) [PMID 33022573]; WIPI2 (IntAct) [PMID 20562859]; WWP2 (BioGRID) [PMID 31048545]; YBX1 (IntAct/BioGRID) [PMID 15047060, 26344197]; YWHAE (IntAct/BioGRID) [PMID 36931259]; YWHAG (IntAct/BioGRID) [PMID 36931259]; YWHAQ (IntAct/BioGRID) [PMID 36931259]; YWHAZ (IntAct/BioGRID) [PMID 36931259]; ZC3H18 (BioGRID) [PMID 29298432]; ZDHHC5 (IntAct) [PMID 31402609]; ZNF598 (BioGRID) [PMID 28685749]; ZNF746 (BioGRID) [PMID 25315684]; ZRANB1 (BioGRID) [PMID 35944360].
EIF3I is in a complex with EIF3A (IntAct/CORUM) [PMID 14519125, 14681455, 14688252, 16920360, 17322308]; EIF3B (IntAct/CORUM) [PMID 14519125, 14681455, 14688252, 16920360, 17322308]; EIF3C (IntAct/CORUM) [PMID 14519125, 14681455, 14688252, 16920360, 17322308]; EIF3D (IntAct/CORUM) [PMID 14519125, 14681455, 16920360, 17322308]; EIF3E (IntAct/CORUM) [PMID 14519125, 14681455, 16920360, 17322308]; EIF3F (IntAct/CORUM) [PMID 14519125, 14681455, 16920360, 17322308]; EIF3G (IntAct/CORUM) [PMID 14519125, 14681455, 14688252, 16920360, 17322308]; EIF3H (IntAct/CORUM) [PMID 14519125, 14681455, 16920360, 17322308]; EIF3J (IntAct/CORUM) [PMID 14519125, 14681455, 14688252, 16920360, 17322308]; EIF3K (IntAct/CORUM) [PMID 14519125, 14681455, 16920360, 17322308]; EIF3L (IntAct/CORUM) [PMID 14519125, 14681455, 16920360, 17322308]; EIF3M (IntAct/CORUM) [PMID 14681455, 16920360, 17322308].